melanoma, cutaneous malignant, susceptibility to, 3
Homo sapiens, GenCC gene-disease validity submissions

Identifier: MONDO:0012183

Genes (1):
- CDK4 (cyclin dependent kinase 4): strong (autosomal dominant, Ambry Genetics); definitive (autosomal dominant, ClinGen) PMID:7652577 PMID:8528263; strong (autosomal dominant, Labcorp Genetics (formerly Invitae)) PMID:7652577 PMID:8528263; definitive (autosomal dominant, G2P) PMID:7652577 PMID:9425228
